# ZNF607 (zinc finger protein 607)

Organism: Homo sapiens
Source: ChEA3 tissue library, lymphatic
Content: genes co-expressed with the factor in samples of this tissue

Co-expressed genes (300):
ZRANB3, VENTXP4, ZNF461, SIRAL1, AC004980.10, AC136289.1, ADCY2, SC22CB-1E7.1, RP11-34P1.1, C10orf95, IFT81, THAP6, ZFP69, CTD-3006G17.2, TRIM4, CNBD2, ZNF681, ZNF562, CCDC77, TSPAN19, RP3-437C15.1, ADGRD2, TRIM32, MAGEB10, CLCN3P1,
HELQ, AP1S3, TERB2, RXFP1, RBAK, RPL3L, ZNF557, RP11-15G8.1, ZNF8, TSGA10, ZNF429, RP11-386M24.4, ZNF665, AIRIM, GLIPR1L2, ZNF445, HSF5, RAB22A, NANOGNB, TMEM17, RUBCN, KLHL33, UNC5A, UTP15, ZNF555,
HNRNPA1P53, SLC12A6, KCTD18, RP11-286N22.8, CDH18, FAM178B, GGNBP1, ZNF24, ZNF416, HOOK3, TUBB4A, UNGP1, UTP25, RP11-153M7.3, ZIK1, PDCD6IPP1, PTGES3L, ZNF335, KIAA1958, ERV3-1, NFKB1, AC004386.4, ZBTB6, RP11-266L9.1, AP003068.18,
RPS3P2, OLA1P2, TMEM105, FNBP1P1, NIM1K, AC092933.4, CTD-2623N2.3, WHAMM, ENPP7P8, CTC-308K20.4, AGBL1, STRN3, IGHVII-20-3, AC008074.1, ZBTB21, TCF23, RPL21P122, NUBP1, LHX4, CTD-2370N5.3, CADM4, RP11-383F6.1, RP11-77K12.1, CYP1A2, ZNF483,
ZNF724, PAPOLG, AC002985.3, NSD3, TRAJ10, MCM9, RP11-166O4.4, NELFCD, ZNF79, PSMD10P1, NPAP1, C2orf15, EIF2S2P5, AC008522.1, MAP2K4, ZNF570, FAM197Y6, CEP192, RP4-631H13.6, ANKRD36BP1, RP11-829H16.5, HSP90AA4P, AMBN, C8orf34, SETP6,
RP5-1022E24.6, TRAJ8, ZNF519P4, RP4-701O16.5, TRIM39, RP11-212D19.5, DELEC1, PLEKHA8, TNPO1P1, BNIP3P27, AL355480.2, TUBB4BP2, KRT8P34, RPRD1A, CRLF2, NONOP2, RPS15AP10, CCDC120, ARFGEF2, UBE2CP2, LGI1, REV1, KDM7A, RP11-417N10.5, SDCBPP1,
HMGN1P36, AANAT, AP000662.9, MOK, RP11-428L21.2, IGKV1D-16, GCSAML, SLC60A1, RPL12P18, RP11-807E13.2, WDR41, KAT14, RP4-673D20.5, ZNF92, AC083899.1, RP11-383J24.2, AP4S1, AC017081.1, AC017081.3, MED26, PTH2R, NDUFA8P1, RPL26P35, RP11-692M12.5, SDHDP2,
RP3-391O22.3, MYL12BP2, RP11-142L1.3, PDE11A, ZNF99, RBBP8P1, TRAJ30, AC016894.1, CYCSP32, PPP1R42, KRT8P46, TRAJ17, RP11-883G10.1, CAPRIN2, RP11-491H9.4, GAPDHP62, RP11-544M22.3, OTUD3, GTF3C3, RPL32P3, RLIMP1, RP11-573M3.3, RP11-114G11.3, AC008746.5, RP11-543P15.1,
KLF3P1, RP11-109M19.4, TBX4, AC062016.2, PPM1D, CYP2W1, CBFA2T2, MIPEPP1, MTNR1B, AP001258.5, ZNF284, AGO3, RP11-378G13.2, RP11-1109M24.14, TRAJ4, RP5-1073F15.1, IFNA5, RPL7AP10, CLEC4F, PSEN1, COX18, SNRPGP4, RNF111, ZNF280C, AC010522.1,
RP11-712B9.6, POU5F1P6, CTB-10G5.1, IGKV1D-27, PXT1, ZIM3, MTND4P23, RPL23AP35, RPL34P6, RP1-223H12.5, GPR25, RP11-406H23.5, OR7E115P, GDPD4, RPL21P8, PELI3, MYL7, AC079248.1, OFCC1, ZNF485, CARINH, TMED11P, MDS2, TP53BP1, FAM228A,
CTD-3116E22.6, IGKV3D-20, FAM221B, OR52U1P, MKI67P1, RP11-322D14.1, AC006195.2, LTV1P1, ZNF439, SYNRG, AL132640.1, TLK1, AC105339.1, RP5-961K14.2, CHST10, MARK2, ZFP30, UPF3AP3, SWSAP1, CTBP2P6, RP11-457M11.6, CLDN20, BCLAF1P2, BCL2L12, AL049794.1,
RPS4XP14, FAM197Y2, NCMAP, PPIEL, RP11-792A8.3, ZNF440, NUDT6, AC013267.1, TCFL5, TTLL11, NUP43, PABPC1L2A, RP11-684B2.3, CTD-3148I10.9, OR7E128P, AL590762.11, MAK, STX8P1, OR10AE1P, TAS2R13, RP11-46H11.2, FNDC3CP, RP11-545M17.2, RP11-446E9.1, CYCSP55
